Organism: Homo sapiens
Source: Enrichr library Elsevier Pathway Collection
Set type: genes taking part in a curated pathway
Resource: http://www.transgene.ru/disease-pathways/

Genes (13):
CD14, IRAK1, IRAK4, LY96, MAP3K7, MYD88, NFKBIA, TIRAP, TLR4, TLR5, TLR7, TLR9, TRAF6

Set: TLR4/5/7/9 -> NF-kB Signaling
